# familial erythrocytosis 1

Organism: Xenopus laevis
Source: Alliance of Genome Resources disease annotations
Evidence codes: IEA electronic annotation

A primary polycythemia that has material basis in mutation in the gene encoding the erythropoietin receptor. It is characterized by increased serum red blood cell mass and hemoglobin concentration, hypersensitivity of erythroid progenitors to EPO, and low serum levels of EPO.

Associated genes (5):
- sh2b3.S (SH2B adaptor protein 3 S homeolog): implicated via orthology, IEA based on SH2B3 (Hsa)
- jak2.S (Janus kinase 2 (a protein tyrosine kinase) S homeolog): implicated via orthology, IEA based on JAK2 (Hsa)
- epor.L (erythropoietin receptor L homeolog): implicated via orthology, IEA based on EPOR (Hsa)
- jak2.L (Janus kinase 2 (a protein tyrosine kinase) L homeolog): implicated via orthology, IEA based on JAK2 (Hsa)
- sh2b3.L (SH2B adaptor protein 3 L homeolog): implicated via orthology, IEA based on SH2B3 (Hsa)

Identifier: DOID:0060652
Synonyms: autosomal dominant benign erythrocytosis; benign familial polycythemia; congenital erythrocytosis; ECYT1; hereditary erythrocytosis; PFCP
Parent terms: is a autosomal dominant disease; is a primary polycythemia
